Organism: Sus scrofa
Source: Gene Ontology annotations
Aspect: biological process
Further genes annotated only to more specific terms: 324
Evidence codes: IBA biological aspect of ancestor; IEA electronic annotation; ISS sequence or structural similarity

Genes annotated directly (3):
- ME1 (malic enzyme 1): involved in, ISS
- GHSR: involved in, IEA; ISS
- GHRL (ghrelin and obestatin prepropeptide): involved in, IEA; ISS

Genes annotated directly: involved in, IBA (9):
LOC110261265, NCOA4, NOS1, NOS2, NOS3, POR, TIMP1, TIMP3, TIMP4

Genes annotated directly: involved in, IEA (8):
ANG FOXC2 GCLC HCLS1 NKX2-1 NPR2 RERG SRF

GO term: response to hormone
Any process that results in a change in state or activity of a cell or an organism (in terms of movement, secretion, enzyme production, gene expression, etc.) as a result of a hormone stimulus.
Identifier: GO:0009725
Synonyms: response to hormone stimulus
Parent terms: is a response to endogenous stimulus; is a response to chemical
Child terms with annotated genes: cellular response to hormone stimulus (265); response to prostaglandin (12); response to gonadotropin (9); response to peptide hormone (149); response to estrogen (30); response to leptin (9); response to steroid hormone (82); response to parathyroid hormone (3); response to thyroid hormone (5)
